GO term: insulin-like growth factor II binding
Species: Mus musculus
Database: Gene Ontology annotations
Description: Binding to insulin-like growth factor II.
Identifier: GO:0031995
Synonyms: IGF-II binding
Parent terms: is a insulin-like growth factor binding
Aspect: molecular function
Evidence codes: IBA biological aspect of ancestor; IEA electronic annotation; ISO sequence orthology; ISS sequence or structural similarity

Genes annotated directly (8):
- Igfbp3 (insulin-like growth factor binding protein 3): enables, IBA; ISO
- Igfbp5 (insulin-like growth factor binding protein 5): enables, IBA
- Igfbp4 (insulin-like growth factor binding protein 4): enables, IBA
- Igfbp1 (insulin-like growth factor binding protein 1): enables, IBA; IEA; ISO
- Igfbp2 (insulin-like growth factor binding protein 2): enables, ISS; IBA; ISO; IEA
- Igfbp6 (insulin-like growth factor binding protein 6): enables, IBA; ISO; IEA
- Insr (insulin receptor): enables, IEA; ISO
- Igf2r (insulin-like growth factor 2 receptor): enables, ISO; IEA
